microRNA set: GO0008017 microtubule binding
Species: Rattus norvegicus
Database: miEAA, miRWalk GO mature

microRNAs (3):
- rno-miR-206-3p
- rno-miR-221-3p
- rno-miR-222-3p
